# trichomoniasis

Organism: Homo sapiens
Source: Harmonizome dataset DISEASES Text-mining Gene-Disease Association Evidence Scores
Set type: disease
Association: gene-disease associations from automated text-mining of biomedical literature
Measurement: association by text-mining

A parasitic protozoa infectious disease that is caused by singled-celled protozoan parasites Trichomonas vaginalis or Trichomonas tenax, which infect the urogenital tract and mouth respectively. (Human Disease Ontology, DOID_1947)

Genes (79):
TSPAN6, EXTL3, ATAD2, CD79A, ZC3H12D, NPL, TTC39A, IRF6, ME1, WNT10A, LTB4R, POLR2A, CEP104, CD4, OSGEP, EMP2, LTF, WASF3, EIF6, LGMN, GMPS, BLVRB, TNNT1, FDX1, FOXD3,
TFCP2, APOE, IGLV3-9, ADH1A, OR10A4, FDFT1, AHCY, FLNA, NELFCD, THRA, RPTOR, ATP11A, NCR3, JPT1, TGM4, CXCL8, MRC1, PARK7, SLPI, BCKDHA, LY96, CTSD, CFD, SERPINA6, TUBA1A,
CREB1, MDH2, MDH1, UGT1A9, IARS1, LARS1, UROD, WDFY2, CASP3, ANG, PNP, CSN1S1, ENO1, SLC5A5, CTSL, HLA-G, CCL20, CSF1R, C3, HSPA4, TRIM37, GAL, EZR, AMT, SERPINH1,
AIFM1, MPIG6B, BCL2L1, LAP3
